myotonic disease
Rattus norvegicus, Alliance of Genome Resources disease annotations

A muscular dystrophy that is characterized by progressive muscle wasting and weakness.

Identifier: DOID:450
Synonyms: myotonic disorder; myotonic disorders; myotonic myopathies; myotonic myopathy
Parent terms: is a muscular disease; is a muscular dystrophy
Child terms with annotated genes: myotonic dystrophy type 2 (5); paramyotonia congenita of Von Eulenburg (1); myotonic dystrophy type 1 (16); myotonia congenita (10)
Evidence codes: IEA electronic annotation

Associated genes (3):
- Mbnl1 (muscleblind-like splicing regulator 1): implicated via orthology, IEA based on Mbnl1 (Mmu), mbl-1 (Cel), mbnl1 (Dre)
- Mbnl2 (muscleblind-like splicing regulator 2): implicated via orthology, IEA based on mbl-1 (Cel), mbnl2 (Dre)
- Mbnl3 (muscleblind-like splicing regulator 3): implicated via orthology, IEA based on mbl-1 (Cel), mbnl3 (Dre)

Further genes annotated to more specific terms (25):
Acta1, Celf1, Celf3, Celf4, Celf5, Celf6, Clcn1, Cnbp, Dmpk, Hmgn2, Ldb3, Msto1, Myh13, Myh15, Myh3, Myh4, Myh6, Myh7, Myh7b, Pitx2, Rbfox2, Scn4a, Six4, Six5, Zcchc13
